microRNA set: esophagus squamous cell carcinoma
Species: Mus musculus
Database: miEAA, MNDR mature

microRNAs (2):
- mmu-miR-375-3p
- mmu-miR-25-3p
